pseudocleavage involved in syncytial blastoderm formation
Drosophila melanogaster, Gene Ontology annotations

Formation of furrows in the cytoplasm between nuclei during cell cycles in embryos that contribute to the formation of the syncytial blastoderm. An example of this process is found in Drosophila melanogaster.

Identifier: GO:0030589
Parent terms: is a pseudocleavage; part of embryonic development via the syncytial blastoderm
Aspect: biological process
Evidence codes: IMP mutant phenotype; IPI physical interaction; NAS non-traceable author statement

Genes annotated directly (10):
- jar (jaguar): involved in, IMP PMID:7790355
- sgg (shaggy): involved in, NAS PMID:16570248
- Apc2 (Adenomatous polyposis coli 2): involved in, IMP PMID:19279137; IMP PMID:21486956
- Rho1 (Rho1): involved in, IMP PMID:19279137
- RhoGEF2 (Rho guanine nucleotide exchange factor 2): involved in, IMP PMID:19279137
- Arp3 (Actin-related protein 3): involved in, IPI with Arpc1 PMID:12007413
- Arpc1 (Actin-related protein 2/3 complex, subunit 1): involved in, IMP PMID:12007413
- Eb1 (Eb1): involved in, IMP PMID:19279137
- sced (scrambled): involved in, IMP PMID:12007413
- dia (diaphanous): involved in, IMP PMID:19279137
